# AMP metabolic process

Organism: Macaca mulatta
Source: Gene Ontology annotations
Aspect: biological process
Evidence codes: IBA biological aspect of ancestor; IEA electronic annotation

The chemical reactions and pathways involving AMP, adenosine monophosphate.

Genes annotated directly (8):
- AK1 (adenylate kinase 1): involved in, IEA
- AK2 (adenylate kinase 2): involved in, IEA
- AK3 (adenylate kinase 3): involved in, IEA; IBA
- AK4 (adenylate kinase 4): involved in, IBA; IEA
- AMPD1 (adenosine monophosphate deaminase 1): involved in, IBA
- AMPD2 (adenosine monophosphate deaminase 2): involved in, IBA; IEA
- AMPD3 (adenosine monophosphate deaminase 3): involved in, IBA; IEA
- F7GWL3: involved in, IBA

Further genes annotated to more specific terms (16):
ADA, ADK, ADSL, ADSS1, ADSS2, APRT, ATIC, GART, HPRT1, NT5C1A, NT5E, NUDT2, PAICS, PFAS, PPAT, XDH

Identifier: GO:0046033
Synonyms: AMP metabolism
Parent terms: is a purine ribonucleotide metabolic process; is a purine ribonucleoside monophosphate metabolic process
Child terms with annotated genes: AMP biosynthetic process (13); AMP catabolic process (5)
